Cell type: Oligodendrocyte, Brain, Glioma
Species: Homo sapiens
Database: CellMarker 2.0
Cell Ontology: CL:0000128
Papers: Deconvolution of cell type-specific drug responses in human tumor tissue with single-cell RNA-seq. Genome medicine 2021 (PMID 33975634)
Tissue: Brain
Condition: Glioma

Marker genes (4):
- MBP (myelin basic protein): experiment (PMID 33975634)
- MAG (myelin associated glycoprotein): experiment (PMID 33975634)
- PLP1 (proteolipid protein 1): experiment (PMID 33975634)
- SOX10 (SRY-box transcription factor 10): experiment (PMID 33975634)
